Organism: Homo sapiens
Source: miEAA, miRWalk GO mature

microRNAs (13):
- hsa-miR-24-3p
- hsa-miR-335-5p
- hsa-miR-25-3p
- hsa-miR-124-3p
- hsa-miR-505-5p
- hsa-miR-375-3p
- hsa-miR-17-5p
- hsa-miR-320a-3p
- hsa-miR-218-5p
- hsa-let-7c-5p
- hsa-miR-103a-3p
- hsa-miR-26b-5p
- hsa-miR-92a-3p

microRNA set: GO0005219 ryanodine sensitive calcium release channel activity
